# Skin/Hair/Eye Pigmentation

Organism: Homo sapiens
Source: Harmonizome dataset DisGeNET Gene-Phenotype Associations
Set type: phenotype
Association: gene-phenotype associations curated from genetic association studies
Measurement: genetic association by data aggregation from genome-wide association and other genetic association studies

Genes (10):
ASIP, HERC2, IRF4, MC1R, OCA2, SLC24A5, SLC45A2, TPCN2, TYR, TYRP1

Link: https://www.disgenet.org/browser/0/1/0/C1849452
